# Cd93

Organism: Mus musculus
Source: miEAA, miRTarBase mature

microRNAs (31):
mmu-miR-10a-5p mmu-miR-10b-5p mmu-miR-1195 mmu-miR-1199-5p mmu-miR-146a-5p mmu-miR-146b-5p mmu-miR-1943-5p mmu-miR-1962 mmu-miR-24-3p mmu-miR-26a-5p mmu-miR-290a-5p mmu-miR-292a-5p mmu-miR-298-5p mmu-miR-3082-5p mmu-miR-3083-5p mmu-miR-3089-5p mmu-miR-339-5p mmu-miR-34a-5p mmu-miR-34b-5p mmu-miR-34c-5p mmu-miR-449a-5p mmu-miR-449b mmu-miR-449c-5p mmu-miR-485-5p mmu-miR-5107-5p
mmu-miR-5135 mmu-miR-546 mmu-miR-706 mmu-miR-709 mmu-miR-804 mmu-miR-883b-5p
